# TG(20:0/22:6(4Z,7Z,10Z,13Z,16Z,19Z)/20:3n6)

Organism: Homo sapiens
Source: Harmonizome dataset HMDB Metabolites of Enzymes
Set type: metabolite
Association: protein-metabolite associations by manual literature curation
Measurement: association by literature curation

Genes (34):
- PNLIP (pancreatic lipase)
- MOGAT1 (monoacylglycerol O-acyltransferase 1)
- LIPF (lipase F, gastric type)
- MGLL (monoglyceride lipase)
- APOB (apolipoprotein B)
- CEL (carboxyl ester lipase)
- CPT1B (carnitine palmitoyltransferase 1B)
- CPT1A (carnitine palmitoyltransferase 1A)
- LIPA (lipase A, lysosomal acid type)
- LPL (lipoprotein lipase)
- MTTP (microsomal triglyceride transfer protein)
- PNPLA4 (patatin like domain 4, phospholipase and triacylglycerol lipase)
- CES1 (carboxylesterase 1)
- APOC3 (apolipoprotein C3)
- APOE (apolipoprotein E)
- PNLIPRP1 (pancreatic lipase related protein 1)
- LIPE (lipase E, hormone sensitive type)
- CD36 (CD36 molecule (CD36 blood group))
- APOA1 (apolipoprotein A1)
- PLB1 (phospholipase B1)
- P4HB (prolyl 4-hydroxylase subunit beta)
- DGAT1 (diacylglycerol O-acyltransferase 1)
- PNLIPRP2 (pancreatic lipase related protein 2 (gene/pseudogene))
- APOA5 (apolipoprotein A5)
- LIPG (lipase G, endothelial type)
- LIPC (lipase C, hepatic type)
- MOGAT3 (monoacylglycerol O-acyltransferase 3)
- DGAT2 (diacylglycerol O-acyltransferase 2)
- MOGAT2 (monoacylglycerol O-acyltransferase 2)
- APOA4 (apolipoprotein A4)
- PNPLA3 (patatin like domain 3, 1-acylglycerol-3-phosphate O-acyltransferase)
- SLC27A1 (solute carrier family 27 member 1)
- CETP (cholesteryl ester transfer protein)
- CPT2 (carnitine palmitoyltransferase 2)

Link: http://www.hmdb.ca/metabolites/HMDB46219
